tolbutamide
Homo sapiens, DSigDB

Evidence: PubChem bioassay activity

Targets (1):
- DRD2 (dopamine receptor D2)
